Tumor Necrosis Factor Receptor-Associated Periodic syndrome (TRAPS)
Homo sapiens, Enrichr library Rare Diseases AutoRIF Gene Lists

Set type: genes associated with a disease
Resource: https://amp.pharm.mssm.edu/geneshot/

Genes (56):
ADIPOQ, BABAM2, BAD, CA11, CAPS, CAPS2, CASP3, CCL2, CCL5, CD14, CD4, CD68, CD79A, CRP, CSF3R, CYP19A1, EDAR, ERAP1, FAS, GAN, GCG, HP, HSD17B2, ICAM1, IL1R1,
IL1RN, IL6, IRAK2, KIT, MEFV, MSC, MVK, NLRP12, NLRP3, NOD2, NRL, NUCB2, POLE, RBMX, REL, RELA, RETN, S100A12, SAG, STAT1, STING1, TNF, TNFAIP3, TNFRSF10A, TNFRSF13B,
TNFRSF1A, TNFRSF1B, TNIP1, TNR, TRAF1, ZFP36
